Gene list: TG(18:3(9Z,12Z,15Z)/20:4(8Z,11Z,14Z,17Z)/18:3(9Z,12Z,15Z))
Species: Homo sapiens
Database: Harmonizome dataset HMDB Metabolites of Enzymes
Link: http://www.hmdb.ca/metabolites/HMDB55323
Set type: metabolite
Association: protein-metabolite associations by manual literature curation
Measurement: association by literature curation

Genes (34):
APOA1, APOA4, APOA5, APOB, APOC3, APOE, CD36, CEL, CES1, CETP, CPT1A, CPT1B, CPT2, DGAT1, DGAT2, LIPA, LIPC, LIPE, LIPF, LIPG, LPL, MGLL, MOGAT1, MOGAT2, MOGAT3,
MTTP, P4HB, PLB1, PNLIP, PNLIPRP1, PNLIPRP2, PNPLA3, PNPLA4, SLC27A1
